Phenotype: resistance to chemicals: decreased (azithromycin)
Species: Saccharomyces cerevisiae S288C
Database: Saccharomyces Genome Database phenotype annotations
Parent terms: is a resistance to chemicals: decreased

Genes whose perturbation gives this phenotype (1):
- RSO55 (Rso55p): null, classical genetics PMID:33686140
